Organism: Homo sapiens
Source: Enrichr library Virus-Host PPI P-HIPSTer 2020
Set type: human proteins that interact, or are predicted to interact, with a virus or viral protein
Resource: http://phipster.org/

Genes (33):
- FN1 (fibronectin 1)
- SFN (stratifin)
- TARS1 (threonyl-tRNA synthetase 1)
- GRB2 (growth factor receptor bound protein 2)
- SRC (SRC proto-oncogene, non-receptor tyrosine kinase)
- ATM (ATM serine/threonine kinase)
- F7 (coagulation factor VII)
- ELAVL1 (ELAV like RNA binding protein 1)
- CD8A (CD8 subunit alpha)
- STAT3 (signal transducer and activator of transcription 3)
- YWHAE (tyrosine 3-monooxygenase/tryptophan 5-monooxygenase activation protein epsilon)
- ACBD3 (acyl-CoA binding domain containing 3)
- YWHAQ (tyrosine 3-monooxygenase/tryptophan 5-monooxygenase activation protein theta)
- APP (amyloid beta precursor protein)
- EP300 (EP300 lysine acetyltransferase)
- TERF1 (telomeric repeat binding factor 1)
- STAT1 (signal transducer and activator of transcription 1)
- HTRA4 (HtrA serine peptidase 4)
- HSPA4 (heat shock protein family A (Hsp70) member 4)
- HTRA3 (HtrA serine peptidase 3)
- HSP90AB1 (heat shock protein 90 alpha family class B member 1)
- TRAF2 (TNF receptor associated factor 2)
- YWHAZ (tyrosine 3-monooxygenase/tryptophan 5-monooxygenase activation protein zeta)
- YWHAB (tyrosine 3-monooxygenase/tryptophan 5-monooxygenase activation protein beta)
- YWHAG (tyrosine 3-monooxygenase/tryptophan 5-monooxygenase activation protein gamma)
- ARHGEF4 (Rho guanine nucleotide exchange factor 4)
- YWHAH (tyrosine 3-monooxygenase/tryptophan 5-monooxygenase activation protein eta)
- TP53 (tumor protein p53)
- HSP90AA1 (heat shock protein 90 alpha family class A member 1)
- BRCA1 (BRCA1 DNA repair associated)
- HTRA2 (HtrA serine peptidase 2)
- TERF2 (telomeric repeat binding factor 2)
- F2 (coagulation factor II, thrombin)

Gene list: Aichi virus 1 3C
